spastic ataxia 1
Homo sapiens, GenCC gene-disease validity submissions

Identifier: MONDO:0007164

Genes (1):
- VAMP1 (vesicle associated membrane protein 1): strong (autosomal dominant, Labcorp Genetics (formerly Invitae)) PMID:22958904 PMID:27957547; supportive (autosomal dominant, Orphanet) PMID:22958904; moderate (autosomal dominant, PanelApp Australia) PMID:17102983 PMID:22958904
